# hydroxypyruvate reductase (NADH) activity

Organism: Sus scrofa
Source: Gene Ontology annotations
Aspect: molecular function
Evidence codes: IBA biological aspect of ancestor; IEA electronic annotation

Catalysis of the reaction: (R)-glycerate + NAD+ = 3-hydroxypyruvate + NADH + H+.

Genes annotated directly (1):
- GRHPR (glyoxylate and hydroxypyruvate reductase): enables, IBA; IEA

Identifier: GO:0008465
Synonyms: glycerate dehydrogenase (NAD+) activity
Parent terms: is a hydroxypyruvate reductase [NAD(P)H] activity
